Organism: Homo sapiens
Source: Enrichr library PFOCR Pathways 2023
Set type: genes read from a pathway figure of a published paper
Resource: https://pfocr.wikipathways.org/

Genes (10):
GNA11, GNAQ, LATS1, LATS2, MST1, NF2, PTPN14, SAV1, TAFAZZIN, TEAD1

Gene list: PMC6748048 F4
Study: PMC6748048
